GO term: positive regulation of microglia differentiation
Species: Canis lupus familiaris
Database: Gene Ontology annotations
Description: Any process that activates, maintains or increases the frequency, rate or extent of microglia differentiation, the process in which a relatively unspecialized cell acquires specialized features of a microglial cell.
Identifier: GO:0014008
Synonyms: positive regulation of microglial cell differentiation; up regulation of microglia differentiation; up-regulation of microglia differentiation; upregulation of microglia differentiation
Parent terms: is a regulation of microglia differentiation; is a positive regulation of macrophage differentiation; is a positive regulation of glial cell differentiation
Regulates: positively regulates microglia differentiation
Aspect: biological process
Evidence codes: IEA electronic annotation; ISS sequence or structural similarity

Genes annotated directly (1):
- TGFB1 (transforming growth factor beta 1): involved in, IEA; ISS
